postsynaptic specialization (GO:0099572)
Mus musculus, miEAA, GO Annotations indirect mature

microRNAs (68):
mmu-let-7b-5p mmu-miR-1187 mmu-miR-125b-2-3p mmu-miR-129-5p mmu-miR-1306-5p mmu-miR-136-5p mmu-miR-17-5p mmu-miR-181a-5p mmu-miR-1896 mmu-miR-1950 mmu-miR-1b-5p mmu-miR-202-5p mmu-miR-203-5p mmu-miR-204-5p mmu-miR-210-3p mmu-miR-211-5p mmu-miR-22-3p mmu-miR-223-3p mmu-miR-26a-5p mmu-miR-297b-3p mmu-miR-3065-5p mmu-miR-3098-5p mmu-miR-30e-5p mmu-miR-31-5p mmu-miR-329-3p
mmu-miR-340-5p mmu-miR-342-3p mmu-miR-343 mmu-miR-3470b mmu-miR-3473c mmu-miR-34b-5p mmu-miR-362-3p mmu-miR-362-5p mmu-miR-377-3p mmu-miR-384-3p mmu-miR-425-5p mmu-miR-451a mmu-miR-466a-3p mmu-miR-466a-5p mmu-miR-466b-3p mmu-miR-466c-3p mmu-miR-466d-3p mmu-miR-466d-5p mmu-miR-466e-3p mmu-miR-466e-5p mmu-miR-466f mmu-miR-466f-3p mmu-miR-466h-5p mmu-miR-466i-3p mmu-miR-466i-5p
mmu-miR-466j mmu-miR-466k mmu-miR-466l-5p mmu-miR-466m-3p mmu-miR-466m-5p mmu-miR-466n-3p mmu-miR-466n-5p mmu-miR-466o-3p mmu-miR-466p-3p mmu-miR-466p-5p mmu-miR-466q mmu-miR-467g mmu-miR-489-3p mmu-miR-5110 mmu-miR-590-3p mmu-miR-669m-5p mmu-miR-710 mmu-miR-881-3p
